Set: Hemoglobin M disease ORPHA:330041
Species: Homo sapiens
Database: Enrichr library Orphanet Augmented 2021
Set type: genes associated with a disease
Resource: http://www.orphadata.org/

Genes (100):
- ADGRE3 (adhesion G protein-coupled receptor E3)
- ADGRG3 (adhesion G protein-coupled receptor G3)
- AHSP (alpha hemoglobin stabilizing protein)
- AIF1 (allograft inflammatory factor 1)
- ALAS2 (5'-aminolevulinate synthase 2)
- ALOX5 (arachidonate 5-lipoxygenase)
- AOAH (acyloxyacyl hydrolase)
- AQP9 (aquaporin 9)
- C11orf21 (chromosome 11 open reading frame 21)
- C1orf162 (chromosome 1 open reading frame 162)
- CA1 (carbonic anhydrase 1)
- CD14 (CD14 molecule)
- CD300A (CD300a molecule)
- CD300LF (CD300 molecule like family member f)
- CD93 (CD93 molecule)
- CEACAM3 (CEA cell adhesion molecule 3)
- CEACAM4 (CEA cell adhesion molecule 4)
- CLC (Charcot-Leyden crystal galectin)
- CLEC12A (C-type lectin domain family 12 member A)
- CMTM2 (CKLF like MARVEL transmembrane domain containing 2)
- CR1 (complement C3b/C4b receptor 1 (Knops blood group))
- CSF3R (colony stimulating factor 3 receptor)
- CX3CR1 (C-X3-C motif chemokine receptor 1)
- CXCR1 (C-X-C motif chemokine receptor 1)
- CXCR2 (C-X-C motif chemokine receptor 2)
- CXCR2P1 (C-X-C motif chemokine receptor 2 pseudogene 1)
- CYBB (cytochrome b-245 beta chain)
- DEFA1 (defensin alpha 1)
- DEFA3 (defensin alpha 3)
- DPEP2 (dipeptidase 2)
- EPB42 (erythrocyte membrane protein band 4.2)
- F13A1 (coagulation factor XIII A chain)
- FCER1A (Fc epsilon receptor Ia)
- FCER1G (Fc epsilon receptor Ig)
- FCGR2A (Fc gamma receptor IIa)
- FCGR2C (Fc gamma receptor IIc (gene/pseudogene))
- FCGR3A (Fc gamma receptor IIIa)
- FCGR3B (Fc gamma receptor IIIb)
- FCN1 (ficolin 1)
- FGL2 (fibrinogen like 2)
- FGR (FGR proto-oncogene, Src family tyrosine kinase)
- FPR1 (formyl peptide receptor 1)
- FPR2 (formyl peptide receptor 2)
- GATA1 (GATA binding protein 1)
- GGTA1P
- GIMAP4 (GTPase, IMAP family member 4)
- GIMAP5 (GTPase, IMAP family member 5)
- GIMAP7 (GTPase, IMAP family member 7)
- GNLY (granulysin)
- GP9 (glycoprotein IX platelet)
- GZMH (granzyme H)
- HBA1 (hemoglobin subunit alpha 1)
- HBA2 (hemoglobin subunit alpha 2)
- HBB (hemoglobin subunit beta)
- HBD (hemoglobin subunit delta)
- HBG2 (hemoglobin subunit gamma 2)
- HBM (hemoglobin subunit mu)
- HCK (HCK proto-oncogene, Src family tyrosine kinase)
- HK3 (hexokinase 3)
- IFIT1B (interferon induced protein with tetratricopeptide repeats 1B)
- IGHA1 (immunoglobulin heavy constant alpha 1)
- IGHG2 (immunoglobulin heavy constant gamma 2 (G2m marker))
- IGKC (immunoglobulin kappa constant)
- IGLC2 (immunoglobulin lambda constant 2)
- IL18RAP (interleukin 18 receptor accessory protein)
- ITGAM (integrin subunit alpha M)
- ITGAX (integrin subunit alpha X)
- JAML (junction adhesion molecule like)
- LCP2 (lymphocyte cytosolic protein 2)
- LILRA1 (leukocyte immunoglobulin like receptor A1)
- LILRB2 (leukocyte immunoglobulin like receptor B2)
- LRRC25 (leucine rich repeat containing 25)
- LTF (lactotransferrin)
- LY6G6F (lymphocyte antigen 6 family member G6F)
- LYZ (lysozyme)
- MNDA (myeloid cell nuclear differentiation antigen)
- MPEG1 (macrophage expressed 1)
- MS4A6A (membrane spanning 4-domains A6A)
- MYO1F (myosin IF)
- NFAM1 (NFAT activating protein with ITAM motif 1)
- P2RY13 (purinergic receptor P2Y13)
- PADI4 (peptidyl arginine deiminase 4)
- PECAM1 (platelet and endothelial cell adhesion molecule 1)
- PF4 (platelet factor 4)
- PPBP (pro-platelet basic protein)
- PRF1 (perforin 1)
- PTGDR (prostaglandin D2 receptor)
- RGS18 (regulator of G protein signaling 18)
- S100A12 (S100 calcium binding protein A12)
- S100A8 (S100 calcium binding protein A8)
- S100A9 (S100 calcium binding protein A9)
- SELP (selectin P)
- SIGLEC9 (sialic acid binding Ig like lectin 9)
- SLC11A1 (solute carrier family 11 member 1)
- SLC4A1 (solute carrier family 4 member 1 (Diego blood group))
- SPI1 (Spi-1 proto-oncogene)
- TAL1 (TAL bHLH transcription factor 1, erythroid differentiation factor)
- TLR8 (toll like receptor 8)
- TREML1 (triggering receptor expressed on myeloid cells like 1)
- TYROBP (transmembrane immune signaling adaptor TYROBP)
